# PMC6610624-41598 2019 45989 MOESM3 ESM.xlsx-PC Down-ABLIM1

Organism: Homo sapiens
Source: Enrichr library Rummagene signatures
Set type: gene sets mined from supplementary tables of open-access papers
Resource: https://rummagene.com/

Labelled down (182):
ADARB1, FYN, LBH, SNX6, BANK1, ZEB2, HLA-DMA, BIN1, TNFSF13, TASOR, LAPTM5, SMG1, FCMR, PIKFYVE, ALOX5AP, HLA-DQB1, PLCB2, CACNA1A, DDX24, SUSD5, NT5E, P2RX5, VAV3, GPR18, INTS15,
MZF1, CD72, TENT5A, PPM1F, SIDT2, PLEKHA1, TNFSF12, PTK2B, CBX7, HLA-DRB5, HLA-DOB, LAIR2, GGA1, GPD1L, MTSS1, CAPN3, ZBTB18, PRRC2B, PTPN6, AKT3, KIF21B, PHC1, OPN3, RBMS1, MS4A1,
TBL1Y, FGR, ZNF236, DELE1, BLK, GSAP, CERS4, LAT2, RASGRP2, TSPAN3, HLA-DRB1, ZSCAN18, SSBP2, PLEKHO1, PRPF6, SAMD4A, HLA-DQB2, ZNF318, IRF8, SIPA1L1, SYNPO, CLIP2, ITPKB, SYPL1, PTPRCAP,
PDLIM2, UNC119, PDE4DIP, CLCN4, NOTCH2, DCUN1D4, UNKL, FAM20B, RNF141, PCDH9, TTC9, PTPN12, CBR3, SH3BP2, DYRK2, KLHDC10, RIN3, PLAC8, RNF130, CD19, ARPC4, TRIM34, PKIG, HHEX, CNPPD1,
PYHIN1, ZXDC, DHX58, SPIB, LAIR1, IRF5, GCNT1, USF2, CDK5R1, CCND3, CD1D, ZNF395, ABR, WASF2, CD37, MAPRE2, LYL1, HLA-DRB3, HIP1R, LYST, MFHAS1, TRAK1, HCK, KLF9, DPEP2,
CCR6, DDX60, HLA-DMB, TNFSF12-TNFSF13, LIPA, STAT6, PIK3CD, INPP5D, TRAK2, TBC1D22A, NCR3, CPQ, GRAPL, BMP2K, CYLD, NAIP, GAS7, SNAP23, PTK2, RTL1, TRIM38, PAX5, TBL1X, RIPOR1, TGFBR2,
SLC15A3, CSGALNACT1, GRAP, HS3ST1, GGA2, ELF4, SNX1, NLRP1, TMEM127, BCL11A, CEP170, DEK, ARHGAP17, AKAP1, ANKZF1, FOXO4, KDM4B, LPGAT1, CIITA, FCGR2A, HLA-DRB4, SNN, SNX2, MNDA, CD22,
SWAP70, POLD4, KMO, VEGFB, STX7, ID3, DENND5A

Study: PMC6610624
